Organism: Danio rerio
Source: Gene Ontology annotations
Aspect: biological process
Evidence codes: IBA biological aspect of ancestor

Genes annotated directly (2):
- gramd4b (GRAM domain containing 4b): involved in, IBA
- gramd4a (GRAM domain containing 4a): involved in, IBA

GO term: negative regulation of toll-like receptor 9 signaling pathway
Any process that stops, prevents, or reduces the frequency, rate, or extent of toll-like receptor 9 signaling pathway.
Identifier: GO:0034164
Synonyms: negative regulation of TLR9 signaling pathway; negative regulation of toll-like receptor 9 signalling pathway
Parent terms: is a regulation of toll-like receptor 9 signaling pathway; is a negative regulation of cytoplasmic pattern recognition receptor signaling pathway
Regulates: negatively regulates toll-like receptor 9 signaling pathway
